Organism: Mus musculus
Source: miEAA, miRPathDB GO Biological process mature

microRNAs (3):
mmu-miR-222-3p, mmu-miR-206-3p, mmu-miR-1a-3p

microRNA set: protein export from nucleus
